cellular response to starvation
Caenorhabditis elegans, Gene Ontology annotations

Any process that results in a change in state or activity of a cell (in terms of movement, secretion, enzyme production, gene expression, etc.) as a result of deprivation of nourishment.

Identifier: GO:0009267
Parent terms: is a cellular response to nutrient levels; is a cellular response to stress; is a response to starvation
Child terms with annotated genes: cellular response to nitrogen starvation (6); cellular response to amino acid starvation (9); cellular response to glucose starvation (6)
Aspect: biological process
Evidence codes: IBA biological aspect of ancestor; IMP mutant phenotype

Genes annotated directly (1):
- bec-1 (Beclin homolog): involved in, IMP PMID:17785524

Genes annotated directly: involved in, IBA (7):
max-2, raga-1, pak-2, vps-41, ragc-1, pak-1, epg-8

Further genes annotated to more specific terms (20):
gcn-2 atg-5 aakg-4 aak-1 atg-7 F39C12.1 aakg-2 lgg-2 sesn-1 ZC247.1 impt-1 aak-2 zyg-1 nprl-3 aakg-3 npp-18 nprl-2 lgg-1 aakg-1 gcn-1
